hsa-miR-363-3p
Homo sapiens, DIANA-TarBase v9

Targets supported by Chimeric fragments (2):
CLN8 FAM171B

Targets supported by Chimeric fragments, PAR-CLIP (1):
- PSMB6 (proteasome 20S subunit beta 6)

Targets supported by HITS-CLIP (1221):
A2M, AASS, ABCA5, ABCA8, ABL2, ABR, ABRAXAS2, ACSF3, ACSL3, ACSL4, ACSL5, ACTC1, ACTR2, ACTR3, ACVR1B, ACVR1C, ADAM10, ADCY3, ADCY9, ADGRA3, ADGRB3, ADRB1, AFDN, AFF1, AFF3,
AFF4, AGO1, AGO2, AGPAT5, AHSA1, AKAP5, AKAP6, ALCAM, ALDH18A1, ALDH7A1, ALG12, ALKBH2, ALMS1, AMN1, AMOT, ANAPC4, ANK3, ANKHD1, ANKHD1-EIF4EBP3, ANKIB1, ANKRD12, ANKRD17, ANKRD34C, ANKRD40, ANO6,
AP1AR, AP1G1, AP3M2, AP5M1, APAF1, APBB2, APH1B, API5, APP, APPBP2, AQR, ARFGEF3, ARHGEF12, ARHGEF17, ARHGEF40, ARID2, ARID5B, ARIH1, ARIH2, ARL4A, ARL4C, ARL5B, ARPIN, ARPIN-AP3S2, ASAH1,
ASF1A, ATAD1, ATF2, ATF7, ATF7-NPFF, ATF7IP, ATL3, ATP1A1, ATP1A3, ATP2B1, ATP2B2, ATP2B4, ATP2C1, ATP5F1D, ATP5MC3, ATP5PB, ATP6V0E1, ATP6V1A, ATP6V1H, ATP7A, ATP8A2, ATP8B1, ATR, ATRN, ATRNL1,
ATXN7, AUP1, AUTS2, AXL, B3GALT2, BAMBI, BAZ2A, BAZ2B, BBS5, BBS7, BCAT2, BCL2L1, BDNF, BDP1, BICC1, BICD1, BLNK, BMERB1, BMP2K, BMPR2, BNC2, BOD1L1, BRAP, BRIP1, BRPF3,
BSN, BTBD1, C11orf24, C1QL3, C3orf18, C5orf24, C7orf25, C9orf78, CACNA1C, CACNA1D, CACNA2D1, CACNB1, CADM2, CADPS, CADPS2, CALR, CALU, CAMK1D, CAMK2N1, CAPRIN2, CAPZB, CASC3, CASD1, CASK, CASP6,
CCDC47, CCDC6, CCDC71L, CCDC88A, CCDC91, CCNE2, CCT5, CD163, CD2AP, CD34, CD59, CDC42BPA, CDC42SE2, CDC5L, CDCA7, CDK1, CDK14, CDK16, CDKN1C, CDYL, CEBPG, CELSR2, CEMIP, CEMIP2, CENPP,
CEP15, CEP192, CEP350, CEP41, CEP55, CEP68, CEP85, CFL2, CHCHD10, CHD2, CHERP, CHKA, CHL1, CHM, CHML, CHMP4B, CHMP7, CHTF8, CIC, CISD1, CLASP2, CLCN5, CLIC4, CLIP4, CLK3,
CLSTN2, CLU, CMAS, CMPK2, CNKSR2, CNOT1, CNST, COASY, COBLL1, COIL, COL12A1, COL1A2, COL4A1, COL4A4, COL4A5, COLEC12, COP1, COPS3, COPS7A, CPE, CPEB1, CPEB2, CPEB3, CPS1, CPTP,
CRACD, CREB1, CREM, CRIPT, CRISPLD1, CRKL, CSE1L, CSMD1, CSNK2A3, CSTF1, CSTF2, CTCF, CTDSP2, CTDSPL2, CTNND1, CTTNBP2NL, CUL4B, CUL5, CXXC5, CYB5A, CYBRD1, CYRIB, DAB2IP, DACH1, DCAF1,
DCAF4, DCLK2, DCTN3, DCUN1D1, DCX, DDHD2, DDX3Y, DDX42, DDX6, DECR1, DENND2D, DENND4B, DENND5A, DEPDC1B, DERL1, DERPC, DHX36, DIP2B, DIP2C, DISP1, DKK3, DLG2, DLST, DNAAF9, DNAH2,
DNAJA2, DNAJC12, DNAJC21, DNAJC3, DOCK1, DOCK4, DOCK7, DOCK9, DOP1B, DPP10, DPY19L3, DPY19L4, DPYSL2, DR1, DROSHA, DSCAML1, DST, DSTN, DSTYK, DYNC2H1, DYNLT1, DZIP1, DZIP1L, DZIP3, ECPAS,
EDIL3, EEIG1, EFEMP1, EFNA5, EGFL7, EGR1, EIF1, EIF2B4, EIF3E, EIF3J, EIF4EBP2, EIF5B, ELF3, ELK1, ELMOD2, ELOVL6, EMC7, EML4, ENC1, ENOSF1, ENSG00000203546, ENSG00000255330, ENSG00000256646, ENSG00000258677, ENSG00000258790,
ENSG00000263809, ENSG00000268533, ENSG00000268643, ENSG00000271741, ENSG00000273217, ENSG00000282034, ENSG00000283765, ENSG00000285130, ENSG00000285505, ENSG00000285635, ENSG00000285897, ENSG00000288684, ENSG00000288725, ENSG00000289503, ENSG00000291313, EP300, EPGN, EPHA4, EPN2, EPS8, ERC2, ERCC6, ERLIN2, ERMP1, ESCO1,
ETFA, EVI5, EZR, FAF1, FAIM, FAM107B, FAM20C, FASN, FAT3, FBXL17, FBXO11, FBXO30, FBXO38, FBXO9, FCHO2, FER, FERMT2, FGD4, FGF14, FGFBP3, FHIP2A, FILIP1, FKBP1A, FLNC, FLRT2,
FMNL2, FNBP4, FOCAD, FOLR1, FOXG1, FOXJ3, FOXO3, FOXP2, FREM2, FRK, FST, FSTL5, FUBP1, FUBP3, FUT8, FZD10, FZD4, G2E3, GABPB1, GABPB2, GABRB2, GAD1, GALNT10, GALNT7, GAN,
GANAB, GAP43, GAREM1, GARNL3, GART, GATA2, GATAD2B, GATM, GCN1, GFPT2, GHR, GIMAP2, GIT2, GLCE, GLIPR1, GMFB, GMPS, GNAI1, GNAI2, GNAI3, GNAQ, GNS, GOLGA4, GOLIM4, GOLM2,
GPATCH8, GPC1, GPI, GPM6A, GPN3, GPR137C, GPR151, GREB1L, GRHL1, GRIA1, GRIA3, GRIN2A, GRIN2B, GRM8, GSK3A, GSPT2, GTF2A1, GTF3C1, GTF3C3, GUCY1A1, HBEGF, HCFC1, HCFC2, HDGFL3, HEATR5A,
HECTD4, HEG1, HELZ, HELZ2, HERC2, HERPUD1, HGSNAT, HINT3, HJURP, HLTF, HNRNPA2B1, HNRNPF, HNRNPH2, HNRNPH3, HOOK3, HSPA4L, HSPD1, HTR1A, HTT, IARS1, IARS2, IBTK, IFNAR2-IL10RB, IGBP1, IGIP,
IKZF1, IKZF4, IL6ST, ING2, INHBB, INO80D, INTS1, INTS14, IQGAP2, IQSEC3, IREB2, IRS1, ITCH, ITFG1, ITGA2, ITGA5, ITGA6, ITPR1, ITPR3, JMY, JOSD1, KANK1, KAT2B, KATNAL1, KCNA6,
KCNK2, KCNQ3, KCNQ5, KCTD20, KDM2A, KDM3A, KDM3B, KDM5B, KIAA0513, KIAA1549L, KIF13A, KIF1B, KIF20B, KIF21A, KIF2A, KIF5B, KLF11, KLF12, KLF6, KLF8, KLHDC9, KLHL11, KLHL17, KMT5B, KNDC1,
KPNA1, KRAS, KRIT1, LACTB, LAMB1, LAMC1, LAMP2, LAMP5, LANCL3, LAPTM4A, LARP4, LARS1, LDB1, LDLRAD4, LEMD3, LEO1, LEPR, LGALSL, LIFR, LIMK1, LIMK2, LIN52, LMBR1L, LPCAT2, LRBA,
LRCH1, LRFN5, LRP12, LRP1B, LRRC7, LRRC8B, LRRCC1, LRRFIP2, LSM11, LTBP1, LYRM7, LYST, MACO1, MACROH2A1, MAFG, MAGEF1, MAGI1, MAGI2, MAL2, MAML2, MAN1A1, MAN2A2, MAP2K6, MAP3K2, MAP4K3,
MAP4K4, MAP6D1, MAPK8, MAPK9, MARCHF1, MARCHF5, MARCHF6, MARCHF8, MARF1, MARK3, MAT2B, MATN2, MATR3, MBNL1, MBNL2, MBOAT2, MCM4, MCU, ME1, MED12L, MED14, MED23, MEF2A, MEF2D, MEGF9,
MET, METAP2, MEX3B, MFN1, MFSD6, MIA3, MID2, MMADHC, MMD, MMGT1, MMP16, MN1, MOCS2, MON1B, MON2, MORC2, MORC3, MPDZ, MPHOSPH6, MRS2, MSANTD3-TMEFF1, MSI2, MSL1, MSL2, MT-CO2,
MTA3, MTCL3, MTF1, MTF2, MTMR12, MTMR3, MTMR4, MTOR, MTR, MTREX, MYBBP1A, MYCBP2, MYG1, MYO18A, MYO1B, MYO5C, MYT1L, N4BP2, NAA15, NAAA, NADK2, NAMPT, NAP1L2, NAV1, NAV2,
NBAS, NBEA, NBEAL1, NCAM1, NCAM2, NCAPG2, NCEH1, NCOA1, NCOA3, NCOA6, NCOA7, NDFIP1, NDST1, NECAP1, NECTIN3, NEDD1, NEFL, NEK7, NEMF, NEO1, NEUROD6, NEXMIF, NF1, NF2, NFATC1,
NFIA, NFIX, NFRKB, NFYC, NIPA1, NIPA2, NIPBL, NIPSNAP2, NKRF, NLGN2, NLGN4Y, NLK, NMT1, NNT, NOAZFP, NOS1AP, NOSTRIN, NPHP3, NPHP3-ACAD11, NPTN, NR3C1, NR5A2, NR6A1, NRCAM, NRDC,
NRXN1, NRXN2, NSD3, NSF, NSG1, NSUN4, NT5C2, NT5C3A, NTM, NUAK1, NUCKS1, NUDT2, NUDT21, NUDT3, NUP155, NUP160, NUP188, NXF1, NYAP2, OGDH, OPA1, OPCML, OSBPL2, PABPC4, PAICS,
PAK2, PALLD, PALS1, PALS2, PAM, PAQR3, PARK7, PATJ, PAXIP1, PCBP1, PCF11, PCGF3, PCGF5, PCGF6, PCNX1, PCYT1B, PDCD10, PDE10A, PDE8A, PDGFRA, PDHA1, PDIA6, PDK3, PDPK1, PDZD2,
PECAM1, PEF1, PEG10, PER2, PFKFB3, PFKM, PGAP1, PGM2L1, PHF14, PHLDA1, PHLDB2, PHTF2, PHYHIPL, PI15, PI4K2B, PIAS4, PIGK, PIGO, PIGW, PIK3CA, PIK3CB, PIK3R3, PIK3R4, PIP4P2, PITHD1,
PITPNA, PITPNC1, PKIA, PKP4, PLAA, PLEKHA1, PLK2, PLPP4, PLPPR4, PLXDC2, POLE3, POLH, POLR2C, POLR2D, POP4, PPA2, PPFIA1, PPFIBP1, PPIP5K2, PPM1A, PPM1H, PPP1R13L, PPP1R8, PPP2R5A, PPP3CB,
PPP6C, PPP6R3, PPT1, PPTC7, PRDM16, PRDM2, PRDM8, PRELID1, PREPL, PREX2, PRKAG2, PRKCE, PROS1, PRP4K, PRPSAP2, PRR14L, PRSS12, PRTG, PSIP1, PSMA2, PSMA5, PSMA6, PSMD1, PSMD2, PSMD5,
PSME4, PTBP1, PTBP2, PTEN, PTGR3, PTGS2, PTK2, PTK2B, PTP4A1, PTPN11, PTPN12, PTPRD, PTPRG, PTPRK, PTPRM, PTPRO, PTPRT, PTPRZ1, PWP1, QKI, QPCT, RAB11FIP2, RAB1A, RAB22A, RAB23,
RAB28, RAB3C, RAB40C, RAB5B, RAB7A, RAB8A, RABGAP1L, RAC1, RAD21, RAI14, RALYL, RANBP9, RAP1B, RAP2A, RAP2B, RAPGEF4, RAPGEF6, RARB, RASGRP3, RASSF4, RB1CC1, RBFOX1, RBM14-RBM4, RBM27, RBM48,
RBM5, RBMXL1, RCOR1, RFX7, RGS7BP, RIC8B, RIGI, RIOK3, RIOX1, RLIM, RMND5A, RNF113A, RNF14, RNF180, RNF19A, RNF2, RNF4, RNF41, RNF43, RNF44, ROBO1, ROBO2, ROCK1, RP2, RPE,
RPGRIP1L, RPL11, RPL28, RPL35A, RPP14, RPRD1A, RPRD2, RPS10-NUDT3, RPS6KA4, RPS6KA5, RPS6KB1, RRAGC, RSBN1, RSRC2, RTKN2, RUNX1T1, RYR2, RYR3, S100A2, SACM1L, SALL1, SAMD8, SART3, SCAF11, SCARB2,
SCCPDH, SCLT1, SCN2A, SDC2, SDHB, SEC14L1, SEC16A, SEC23A, SEC24A, SEC24D, SECISBP2, SEL1L, SELENOT, SERPINI1, SESN3, SESTD1, SET, SEZ6, SF1, SF3B1, SFMBT2, SGCB, SGIP1, SGK3, SGMS1,
SGPP1, SGSM2, SH3PXD2A, SH3RF3, SHANK2, SHPRH, SIAE, SIK3, SIRPA, SKI, SLC12A2, SLC12A5, SLC20A1, SLC22A15, SLC22A5, SLC25A16, SLC25A3, SLC25A36, SLC26A2, SLC29A1, SLC30A1, SLC30A4, SLC30A7, SLC30A9, SLC36A1,
SLC39A6, SLC4A7, SLC4A8, SLC6A6, SLC9D1, SLCO1B3, SLCO1B3-SLCO1B7, SLF2, SLFN5, SLK, SMAD4, SMAD7, SMAP1, SMARCA5, SMC4, SMG1, SMURF1, SNF8, SNN, SNRNP200, SNRPN, SNURF, SNW1, SNX10, SNX14,
SNX25, SOBP, SOD1, SP100, SPARCL1, SPATS2L, SPCS3, SPOPL, SPRED2, SPRYD7, SPTBN1, SRCAP, SREBF2, SRGAP3, SRL, SRSF5, SS18, SSBP2, ST6GAL2, STAC, STAM, STARD13, STAT3, STAU2, STK26,
STK32C, STK38, STK39, STT3A, STXBP5, SUCLG1, SUCLG2, SUPT6H, SURF4, SUSD1, SV2A, SV2B, SVEP1, SVIL, SYNE1, SYPL1, SYT4, TACC1, TACC2, TAF2, TAOK3, TARS1, TBC1D15, TBC1D22A, TBC1D23,
TBC1D9, TBCD, TBCE, TBK1, TBR1, TCP1, TDRKH, TENM1, TENM2, TET3, TEX264, TFB2M, TFDP2, TGFBR1, TGM2, TGS1, THOC1, THOC2, THSD7B, TIA1, TIMM23, TJP1, TLK1, TLK2, TLN2,
TM9SF3, TM9SF4, TMCC3, TMEFF1, TMEM101, TMEM131, TMEM167A, TMEM178B, TMEM181, TMEM184B, TMEM242, TMEM245, TMEM268, TMEM35B, TMEM41B, TMEM47, TMEM60, TMEM87A, TMF1, TMOD2, TMX2-CTNND1, TNKS2, TNS1, TOB2, TOP1,
TPR, TPT1, TRABD, TRAF6, TRAK2, TRHDE, TRIB2, TRIM24, TRIM33, TRIM44, TRIM9, TRIP13, TRMT1L, TRMT6, TRPC5, TRPM7, TRRAP, TSC22D1, TSC22D2, TSHZ1, TTC21B, TTC28, TTC9, TTN, TUBE1,
TVP23B, TXNL1, TXNRD1, TYW3, TYW5, U2SURP, UACA, UBE2B, UBE2N, UBE2V2, UBE3A, UBE3C, UBE4B, UBL3, UBQLN2, UBR4, UBR5, UBXN1, UCHL5, UFM1, UNC80, UPF3B, USO1, USP24, USP31,
USP33, USP45, USP47, USP6NL, USP7, USP9Y, UTP18, VANGL2, VAPB, VAT1, VAV3, VCAN, VCPIP1, VDAC2, VEGFA, VEZF1, VKORC1L1, VMP1, VPS13B, VPS13C, VPS35L, VPS41, WAC, WASF3, WDR11,
WDR19, WDR35, WDR59, WWC2, XPO7, XPOT, XPR1, XRCC5, XRN1, XRN2, YME1L1, YPEL5, YTHDF2, YWHAZ, ZBED4, ZBTB11, ZBTB18, ZBTB25, ZBTB37, ZBTB4, ZC3H11A, ZCCHC24, ZDHHC18, ZDHHC20, ZEB2,
ZFAND6, ZFHX4, ZFR, ZFYVE16, ZMIZ2, ZMYM4, ZMYND19, ZNF134, ZNF148, ZNF160, ZNF189, ZNF268, ZNF281, ZNF35, ZNF516, ZNF654, ZNF684, ZNF704, ZNF721, ZNF804A, ZW10

Targets supported by HITS-CLIP, Luciferase Reporter Assay (1):
BCL2L11

Targets supported by HITS-CLIP, PAR-CLIP (350):
UBN2, HUWE1, ATP6V1B2, CNEP1R1, UBE2G1, DNAJB14, TRIM36, GRAMD2B, TRMT10C, MAP1B, CDH1, CMC2, PPP2CA, WEE1, GNB1, ITPRID2, DDAH1, ARF1, SLC9A7, TTBK2, TAF5L, SFXN1, SOCS5, NPTX1, TRAM2,
PDS5A, TRIO, HSP90AB1, HACD3, MAP2K4, EIF4G2, DTL, E2F3, G3BP2, POU2F1, FBN1, AKT1, SETD2, USP34, PPP1R12C, WNK1, FLNB, ATP5F1A, CNOT6L, MAN2A1, HGF, NCKAP1, SERP1, WDR1, RARS1,
UBXN4, USP28, WDFY3, NFIB, SUN1, SQLE, AARS1, PANX1, PRKAA2, CAND1, ADGRL2, NR1D2, UGP2, PPP1CB, HNRNPA1, STIP1, CAMSAP2, ABI1, NID1, CSNK1A1, INSIG1, SP1, FAR1, RNF13, KIAA0232,
PTPRJ, PAFAH1B2, ATXN1, TRIM37, PDS5B, ENAH, BCOR, HYCC2, RBM10, CCND2, LDHA, ADAMTS3, CIAO2A, FRYL, AHCTF1, LMNB1, EID2B, BTG2, SOX4, SETD5, CTNNB1, GPBP1L1, FBXL4, RIC1, AMD1,
C6orf62, RPSA, ZNRF2, KBTBD2, LOC128125822, SEC24B, ZFHX3, NAB1, PKDCC, RLF, NRXN3, USP9X, FZD6, NUFIP2, KMT2D, HSPA4, PRPF8, FYN, CLIP1, CLTC, GLG1, IPO7, CAB39, ATRX, NIBAN1,
MYH9, VMA21, QSER1, NUP43, ADM, BLTP1, SIK2, DNAJB11, ERLIN1, HMGA1, HIPK1, NOL11, MAST4, HECTD1, HNRNPR, DNAJC13, ARFGEF2, PRUNE1, REV3L, ITGAV, UBE2Z, MTHFD2, FOXN2, HDLBP, RGS3,
REXO1, TENT4B, OSBPL8, ZNF644, BUB3, DICER1, ARPC5L, IKZF2, LATS1, CTSA, OSBP, ANP32E, CDC27, FZR1, EPG5, KLF2, BSDC1, FBXW7, APPL2, RFFL, SERTAD3, RNF141, SPATA2, GRB10, MAPRE2,
SASH1, CNNM4, JADE1, MBTD1, B4GALT6, TENT4A, SYAP1, PRKAR1A, EI24, CHD9, FRS2, LPP, DYNC1H1, DNAJB9, MED13, TULP4, LAMC2, PAWR, KMT2C, AKAP10, JARID2, MYO1C, CXXC4, FNDC3B, DCAF6,
OGT, MLLT6, CDCP1, SLBP, USP38, HIPK3, CTBP2, RO60, RAB8B, CXCL5, BIRC6, RNF139, MRTFB, ZBED6, XPO1, PCDH9, SPIN1, EIF5, TNPO1, CREB3L2, SPOCK2, TBL1XR1, PPIB, PTAR1, SYNCRIP,
FMR1, FMN2, CDK5R1, WBP11, PNISR, HBP1, LRPPRC, EXOC5, RPN2, FAM120A, ASH1L, EXO1, SLC38A2, SPRYD4, SRPRA, LHFPL2, ARRDC3, RABEP1, EZH1, ARHGAP5, MTMR9, GSPT1, NOVA1, ONECUT2, HERPUD2,
IFNAR2, ZNF419, MDM2, IL10RB, TEAD1, FBXO28, AGPS, SUPT16H, EDEM1, EIF2A, COL19A1, EHBP1, HIVEP1, PPP1R12A, TEX2, PRPF38B, VANGL1, MYLIP, ACACA, CTDSPL, RGL1, GOLGA8A, RFX1, TFRC, ATP2A2,
NEMP1, KIDINS220, MFF, PPP3CA, ZNF207, MFHAS1, PIP5K1C, CNOT6, DYRK1A, MAP4K5, GRSF1, RINT1, LBR, DNAJB12, TGIF1, MCL1, RBFOX2, CELSR3, CPEB4, UVRAG, GLS, FNIP1, HSPH1, MACF1, CCAR1,
PPP1R3D, ZBTB20, RXRB, ZC3H12C, YWHAQ, ITSN2, PSMC6, PEAK1, CCND1, C21orf91, ZDHHC5, KAT6A, DDI2, EIF3D, MLF2, ERGIC2, TECPR2, EFR3A, RNF103, ZHX1, DHX9, LATS2, ARFGEF1, ANKRD10, DMXL1,
GOLGA3, GATA6, TMEM50A, KIF3B, CPSF7, USPL1, VPS4B, NCOA2, TESK1, GLYR1, SOX11, ADNP, ZBTB10, TANC2, PTPN14, MYO5A, FNIP2, RPL26, NFAT5, BCAR3, IPO5, RBM26, MED13L, ZFC3H1, DHRS7

Targets supported by Luciferase Reporter Assay (2):
CASP3, CDKN1A

Targets supported by PAR-CLIP (716):
ABCD3, ABCF1, ABCF2, ABRACL, AC253536.7, ACLY, ACOX1, ACTG1, ACTR3B, ACVR2B, ADAM15, ADAR, ADCK2, ADNP2, AHDC1, AHNAK, ALAS1, ALG11, ALKBH5, ALPL, ANKRD11, ANKRD50, ANLN, ANO1, AP1S3,
AP2A1, AP3D1, APEH, APH1A, APLP2, APPL1, ARF4, ARGLU1, ARHGAP21, ARHGEF7, ARMC1, ARMCX2, ARPC2, ARPC5, ARPP19, ASB8, ASPM, ATAD2, ATL2, ATOSA, ATP1B1, ATP6V0B, ATP6V1E1, ATRAID, ATXN1L,
ATXN7L3B, AURKA, B3GNT2, B4GALT1, B4GALT3, BABAM2, BAP1, BASP1, BAZ1B, BBX, BCL11A, BCL11B, BCL9, BICD2, BIRC3, BLTP2, BLTP3A, BMAL2, BRAF, BRD2, BRI3BP, BTAF1, C1orf210, C5orf15, C6orf120,
CARM1, CBX4, CCDC88C, CCNI, CCNL1, CCNT1, CCSER2, CCT3, CCT6A, CD164, CD226, CD274, CD9, CDC16, CDC23, CDC73, CDK13, CDK6, CDV3, CENPF, CEP63, CEP97, CHCHD1, CHP1, CHPT1,
CHRNA10, CHRNG, CLDND1, CLMN, CLTA, CNIH1, CNNM3, COPA, COPE, COPS2, COPZ1, CPNE3, CPNE8, CPSF1, CPSF6, CREB5, CRIM1, CRTC2, CSDE1, CSNK2B, CTNNA1, CTNNBIP1, CTNNBL1, CTPS1, CTSC,
CXorf38, CYLD, CYTH2, DAZAP1, DBT, DCAF12, DCAF8, DCC, DCLRE1B, DCPS, DCTN2, DDIT4, DDX3X, DEK, DENND1B, DENND2A, DGCR8, DHCR24, DHX15, DLGAP2, DNAJC11, DNAJC2, DNAJC27, DPY30, DRAM2,
DSEL, DTX4, DUS1L, DUS2, DUSP12, DUSP2, DUSP5, DUSP6, DYNLL2, DYRK2, E2F4, EDEM3, EEA1, EFTUD2, EHMT1, EIF1AX, EIF2AK2, EIF3L, ELAVL1, ELK4, ELOA, ELOB, EMC4, ENSG00000198211, ENSG00000263020,
ENSG00000270299, ENSG00000285304, EPHB4, EPM2AIP1, EPS15L1, EPSTI1, ERBIN, ERCC3, ERO1A, ERP29, ESRRG, EWSR1, EXOSC8, FAF2, FAM110C, FAM111B, FAM135A, FAM168B, FAM76B, FANCA, FAT1, FBXL20, FBXO21, FEN1, FHL2,
FHL3, FKBP10, FKBP5, FLNA, FN1, FOXM1, FOXN3, FOXO1, FPGT-TNNI3K, FRMD4A, FTH1, FXR1, FYTTD1, FZD5, G3BP1, GAA, GBP2, GDF15, GEN1, GET3, GID8, GINS1, GLCCI1, GMCL1, GMPPB,
GNAS, GOLGA8B, GOLGB1, GOSR1, GPAA1, GPAT4, GPN2, GSE1, GXYLT1, H1-0, H2AC17, HADHB, HAND1, HAPLN1, HAPSTR1, HCN2, HIBADH, HIF1AN, HK2, HLX, HMCES, HMGA2, HMGB2, HMX3, HNRNPDL,
HNRNPK, HNRNPM, HNRNPUL1, HNRNPUL2, HOXA11, HSD17B12, HSH2D, HSP90AA1, HSP90B1, HSPA8, HYOU1, ICA1, IDH3A, IGF2R, IL6, IMP4, INTS15, INTS6, IP6K2, IRAK1, IRF2BPL, IRF6, ISCU, ITGA8, ITGB1,
ITGB7, KAT2A, KAT8, KCNC4, KCNH1, KCTD7, KDM6A, KDM6B, KDSR, KIAA0930, KIAA1671, KIF16B, KIF20A, KIF23, KLC2, KLHDC10, KLHL15, KLHL28, KMT2A, KMT2E, KNL1, KNSTRN, KPNA2, KPNA4, KPNA5,
KPNB1, KTN1, LAD1, LAMTOR5, LAPTM4B, LBH, LCLAT1, LCOR, LCORL, LCP1, LDLR, LGMN, LIMCH1, LIN54, LMNB2, LOC112694756, LRP2, LSM14A, LTAP1, LURAP1L, MAK16, MAML1, MANF, MAP3K15, MAPK8IP2,
MARS1, MBIP, MBOAT7, MBTPS1, MCMBP, MCOLN2, MDM4, MED31, MED7, MGST2, MITF, MKLN1, MLEC, MOAP1, MPRIP, MRPL15, MRPL19, MRPL44, MRPS25, MRPS33, MRPS35, MRTO4, MSMP, MTCL2, MTDH,
MTPAP, MUC13, MUC3A, MYCBP, MYH2, MYNN, MYRF, N4BP2L2, NACC1, NACC2, NARS1, NCBP2, NCOA4, NCSTN, NDNF, NDUFA5, NDUFC2, NDUFS5, NDUFV3, NECTIN1, NEU1, NHLH2, NHLRC3, NIN, NIT2,
NLRP10, NOL6, NOLC1, NONO, NR2F2, NRBP1, NRP1, NSUN3, NT5DC3, NUDC, NUDCD3, NUDT12, NUP153, NUP50, NUP58, NUP85, OAZ1, OGA, OSBPL11, OSGIN2, OTUD3, OXA1L, PABPC1, PACS2, PAFAH1B1,
PANK1, PANK3, PAPOLA, PAPSS2, PAX9, PBRM1, PCMTD1, PCNX3, PDCL3, PDE12, PDE4D, PDIA3, PDXDC1, PEX26, PGBD2, PGK1, PHACTR2, PHF12, PIAS1, PIGA, PIK3R1, PIKFYVE, PIM1, PITX1, PJA2,
PKM, PLCXD1, PLEC, PLEKHA3, PLEKHB2, PLK4, PLP2, PMEPA1, PMM2, PODXL2, POLQ, POLR2B, POLR2I, POMGNT1, POMK, POMT2, PPFIA3, PPIL4, PPM1B, PPP1R2, PPP1R37, PPP2R1A, PPP6R1, PRC1, PRDM15,
PRDX3, PRDX4, PRKACA, PROSER1, PRPF39, PRPF40A, PRPSAP1, PRRC1, PRRC2A, PRRC2B, PRRC2C, PRXL2B, PSMA4, PSMD12, PSMD3, PTCD2, PTGER4, PTP4A2, PTPN2, PTPRF, QDPR, RAB10, RAB12, RAB14, RAB18,
RAB4A, RAB6A, RACGAP1, RAD23B, RAD54B, RAE1, RALY, RANBP6, RBAK, RBBP4, RBBP6, RBCK1, RBM15, RBM39, RBSN, RC3H1, RCC1, RCC2, RDH11, RGS2, RHOBTB3, RHOU, RHPN2, RIMOC1, RIT1,
RNF11, RNF123, RNF223, RNPEPL1, RORA, RPL10, RPL22L1, RPL8, RPS29, RRN3, RTN4, RUNX2, S100A10, SACK1D, SACS, SALL4, SAMD4B, SAR1B, SAT1, SAYSD1, SBK1, SBNO1, SC5D, SCAF4, SCMH1,
SEC23B, SEC61A1, SECISBP2L, SECTM1, SEL1L2, SELENON, SEMA7A, SEPTIN2, SERINC3, SESN1, SETD7, SETX, SF3B3, SF3B4, SF3B5, SH3BP4, SHC1, SHISA6, SHMT2, SHOC2, SIAH1, SLC16A3, SLC17A5, SLC25A11, SLC25A19,
SLC25A32, SLC25A44, SLC32A1, SLC39A14, SLC46A1, SLC4A2, SLC50A1, SLC5A3, SLC71A2, SLC75A1, SLC7A1, SLC7A11, SMARCA1, SMG8, SMIM13, SMNDC1, SNRK, SNRNP70, SNRPD2, SNRPG, SNX13, SOD2, SON, SP2, SP3,
SPATA13, SPEN, SPINT1, SPMIP1, SPTBN2, SPTY2D1, SQOR, SREK1, SRP19, SRP9, SRSF10, SRSF11, SRSF4, SSH2, STAG2, STEAP2, STK40, STYX, SUCLA2, SUMO3, SUPT7L, SYNJ1, SYT1, SYT7, SYVN1,
SZRD1, TAB2, TACC3, TAF15, TAF4B, TBC1D9B, TCERG1, TDG, TFG, TIAL1, TIMMDC1, TIMP1, TIMP3, TLE1, TLN1, TMCC1, TMED10, TMEM179B, TMEM184C, TMEM185B, TMEM259, TMEM41A, TMEM62, TMEM63A, TMEM9,
TMEM97, TMEM9B, TMPO, TMTC4, TNFAIP1, TNKS, TNPO2, TNRC6A, TNRC6C, TP53I3, TPGS1, TPM3, TRAPPC13, TRIM28, TRIM35, TRIR, TSEN34, TSPYL5, TTC31, TUBA4A, TUBD1, TUBGCP3, TUBGCP4, TWF1, TWF2,
TXNL4A, U2AF2, UBA52, UBAP1, UBE2D2, UBE2D3, UBE2E2, UBE2K, UBE2Q2, UBE2W, UBIAD1, UBN1, UBR1, UBTF, UHMK1, UNC119B, UNC13B, UQCRH, USF2, USP44, USP54, VAMP3, VCF1, VCL, VGLL4,
VHL, VIM, VIRMA, VPS35, WASL, WBP2, WDR20, WDR33, WDR36, WLS, WNT3, WSB2, WWC3, XPNPEP1, XYLT2, YARS1, YES1, YIPF5, YTHDF1, YTHDF3, YWHAB, YWHAG, YY1, ZBBX, ZC3H18,
ZDHHC7, ZDHHC9, ZFPL1, ZFTA, ZKSCAN1, ZNF217, ZNF24, ZNF264, ZNF292, ZNF366, ZNF507, ZNF536, ZNF609, ZNF638, ZNF717, ZNF800
